metaphase/anaphase transition of mitotic cell cycle
Schizosaccharomyces pombe, Gene Ontology annotations

The cell cycle process in which a cell progresses from metaphase to anaphase during mitosis, triggered by the activation of the anaphase promoting complex by Cdc20/Sleepy homolog which results in the degradation of Securin.

Identifier: GO:0007091
Synonyms: metaphase/anaphase transition by anaphase-promoting complex-dependent proteasomal ubiquitin-dependent protein catabolic process; mitotic metaphase/anaphase transition
Parent terms: is a mitotic cell cycle phase transition; is a metaphase/anaphase transition of cell cycle
Aspect: biological process
Evidence codes: IBA biological aspect of ancestor

Genes annotated directly (3):
- apc2 (anaphase-promoting complex cullin family subunit Apc2): involved in, IBA
- cut4 (anaphase-promoting complex platform subcomplex scaffold subunit Apc1): involved in, IBA
- nuc2 (anaphase-promoting complex TPR lobe subcomplex subunit Apc3): involved in, IBA
